Eubacterium oxidoreducens: curated Gene Ontology annotations
Source: UniProt-GOA
Evidence codes: EXP inferred from experiment

phloroglucinol reductase activity (molecular function, GO:0018510)
- SAMN02910417_01454 (Phloroglucinol reductase): enables, EXP PMID:2925649
